Organism: Homo sapiens
Source: CellMarker 2.0
Tissue: Trophoblast
Condition: normal

Marker genes (3):
- ELF5 (E74 like ETS transcription factor 5): experiment (PMID 32778678)
- TP63 (tumor protein p63): experiment (PMID 32778678)
- GATA3 (GATA binding protein 3): experiment (PMID 32778678)

Cell type: Trophoblast cell, Trophoblast
Cell Ontology: CL:0000351
Papers: Developmental potential of aneuploid human embryos cultured beyond implantation. Nature communications 2020 (PMID 32778678)
